mitochondrial chromosome
Bos taurus, Gene Ontology annotations

A chromosome found in the mitochondrion of a eukaryotic cell.

Identifier: GO:0000262
Parent terms: is a chromosome; part of mitochondrial nucleoid
Aspect: cellular component
Evidence codes: IEA electronic annotation

Genes annotated directly (1):
- POLG (DNA polymerase gamma, catalytic subunit): is active in, IEA
